IRF9
Homo sapiens, miEAA, miRTarBase mature

microRNAs (3):
hsa-miR-106b-5p, hsa-miR-302d-3p, hsa-miR-373-3p
